# phosphatidylinositol metabolic process (GO:0046488)

Organism: Mus musculus
Source: miEAA, GO Annotations indirect mature

microRNAs (43):
mmu-miR-5135, mmu-miR-709, mmu-miR-181a-5p, mmu-miR-5101, mmu-miR-466l-5p, mmu-miR-292a-5p, mmu-miR-324-3p, mmu-miR-706, mmu-miR-9-5p, mmu-miR-3075-5p, mmu-miR-26a-5p, mmu-miR-673-3p, mmu-miR-466i-5p, mmu-miR-34b-5p, mmu-miR-130b-3p, mmu-miR-3082-5p, mmu-miR-340-5p, mmu-miR-495-3p, mmu-miR-149-5p, mmu-miR-1192, mmu-miR-139-5p, mmu-miR-129-5p, mmu-miR-665-3p, mmu-miR-297a-5p, mmu-miR-10b-5p,
mmu-miR-130a-3p, mmu-miR-29a-3p, mmu-miR-301a-3p, mmu-miR-466k, mmu-miR-339-5p, mmu-miR-301b-3p, mmu-miR-15a-5p, mmu-miR-466d-5p, mmu-miR-3962, mmu-miR-30e-5p, mmu-miR-181b-5p, mmu-miR-10a-5p, mmu-miR-338-3p, mmu-miR-721, mmu-let-7b-5p, mmu-miR-124-3p, mmu-miR-29b-1-5p, mmu-miR-290a-5p
